RUCAPARIB
Homo sapiens, Harmonizome dataset DGIdb Drug Targets 2026

Link: https://dgidb.org/results?searchType=drug&searchTerms=RUCAPARIB
Set type: drug
Association: protein-drug associations by data aggregation and curation
Measurement: association by data aggregation

Genes (24):
- RAD51D (RAD51 paralog D)
- RAD51B (RAD51 paralog B)
- BRCA2 (BRCA2 DNA repair associated)
- PALB2 (partner and localizer of BRCA2)
- ASAH1 (N-acylsphingosine amidohydrolase 1)
- PARP2 (poly(ADP-ribose) polymerase 2)
- RAD51C (RAD51 paralog C)
- PARP3 (poly(ADP-ribose) polymerase family member 3)
- PARP1 (poly(ADP-ribose) polymerase 1)
- BRCA1 (BRCA1 DNA repair associated)
- ATM (ATM serine/threonine kinase)
- CHEK2 (checkpoint kinase 2)
- ATR (ATR checkpoint kinase)
- PRKD2 (protein kinase D2)
- DYRK1A (dual specificity tyrosine phosphorylation regulated kinase 1A)
- PTEN (phosphatase and tensin homolog)
- PIM1 (Pim-1 proto-oncogene, serine/threonine kinase)
- NRAS (NRAS proto-oncogene, GTPase)
- CDK1 (cyclin dependent kinase 1)
- BRAF (B-Raf proto-oncogene, serine/threonine kinase)
- IDH1 (isocitrate dehydrogenase (NADP(+)) 1)
- YES1 (YES proto-oncogene 1, Src family tyrosine kinase)
- CYP1A2 (cytochrome P450 family 1 subfamily A member 2)
- CYP2D6 (cytochrome P450 family 2 subfamily D member 6 (gene/pseudogene))
